# L-lysine N6-acetyltransferase activity, acting on acetyl phosphate as donor

Organism: Bos taurus
Source: Gene Ontology annotations
Aspect: molecular function
Evidence codes: IEA electronic annotation; ISS sequence or structural similarity

Catalysis of the reaction: acetyl phosphate + L-lysine = phosphate + N6-acetyl-L-lysine.

Genes annotated directly (3):
- ATAT1 (alpha tubulin acetyltransferase 1): enables, ISS
- EP300 (E1A binding protein p300): enables, IEA
- KAT2B (lysine acetyltransferase 2B): enables, IEA

Identifier: GO:0004468
Synonyms: lysine acetyltransferase activity; lysine N-acetyltransferase activity, acting on acetyl phosphate as donor
Parent terms: is a L-amino-acid N-acetyltransferase activity
